Organism: Mus musculus
Source: Alliance of Genome Resources disease annotations
Evidence codes: IEA electronic annotation; TAS traceable author statement

Associated genes (1):
- Stk11 (serine/threonine kinase 11): implicated, TAS (Stk11<tm1.2Rdp>) PMID:12226664; TAS (Stk11<tm1.2Rdp>) PMID:18172296; TAS (Stk11<tm1Tpm>) PMID:12218179; 6 more | implicated via orthology, IEA based on STK11 (Hsa), par-4 (Cel)

Disease: Peutz-Jeghers syndrome
An intestinal disease characterized by melanocytic macules of the lips, buccal mucosa, and digits; multiple gastrointestinal hamartomatous polyps; and an increased risk of various neoplasms that has material basis in heterozygous mutation in the serine/threonine kinase STK11 gene on chromosome 19p13.
Identifier: DOID:3852
Synonyms: periorificial lentiginosis syndrome; Peutz Jegher's syndrome; Peutz Jeghers polyp; Peutz Jeghers Polyposis; Peutz-Jegher syndrome; PJS
Parent terms: is a intestinal disease; is a Cronkhite-Canada syndrome; is a Lentigo; is a Hereditary Neoplastic Syndromes
